positive regulation of GTPase activity
Candida albicans SC5314, Gene Ontology annotations

Any process that activates or increases the activity of a GTPase.

Identifier: GO:0043547
Synonyms: up regulation of GTPase activity; up-regulation of GTPase activity; upregulation of GTPase activity
Parent terms: is a regulation of GTPase activity; is a positive regulation of hydrolase activity
Aspect: biological process
Evidence codes: IEA electronic annotation

Genes annotated directly (3):
- BEM2 (Bem2p): acts upstream of or within, IEA
- GYP8 (Gyp8p): acts upstream of or within, IEA
- TSC2 (Tsc2p): acts upstream of or within, IEA
